# ABalappap

Organism: Caenorhabditis elegans
Source: Alliance of Genome Resources curated wild-type expression

embryonic cell

Genes expressed here (3):
- egl-18 (Putative transcription factor egl-18): (Nematoda Life Stage, in situ reporter) PMID:11532911
- elt-6 (Transcription factor elt-6): (Nematoda Life Stage, in situ reporter) PMID:11532911
- hlh-2 (Helix-loop-helix protein hlh-2): (Nematoda Life Stage, immunohistochemistry) PMID:9187144

Identifier: WBbt:0006164
Parent terms: is a embryonic cell
